Disease: membranous glomerulonephritis
Species: Homo sapiens
Database: Rat Genome Database disease ontology annotations
Description: A type of glomerulonephritis that is characterized by the accumulation of immune deposits (COMPLEMENT MEMBRANE ATTACK COMPLEX) on the outer aspect of the GLOMERULAR BASEMENT MEMBRANE. It progresses from subepithelial dense deposits, to basement membrane reaction and eventual thickening of the basement membrane.
Identifier: DOID:10976
Synonyms: congenital membranous nephropathy due to fetomaternal anti-neutral endopeptidase alloimmunization; Extramembranous Glomerulopathy; Heymann Nephritis; idiopathic membranous glomerulonephritides; Idiopathic Membranous Glomerulonephritis; Idiopathic Membranous Nephropathy
Parent terms: is a glomerulonephritis; is a autoimmune disease
Evidence codes: EXP inferred from experiment; IAGP association of genotype and phenotype; IEP expression pattern; ISO sequence orthology

Genes annotated directly (31):
- MME (membrane metalloendopeptidase): IAGP PMID:15464186
- TSLP (thymic stromal lymphopoietin): treatment, ISO PMID:11920357
- HLA-DRB1 (major histocompatibility complex, class II, DR beta 1): EXP from CTD PMID:11436868
- NPHS1 (NPHS1 adhesion molecule, nephrin): ISO PMID:15882266
- RHOA (ras homolog family member A): ISO PMID:17376765
- GAA (alpha glucosidase): EXP from CTD PMID:15466083
- TBXAS1 (thromboxane A synthase 1): ISO PMID:8982653
- ABCA1 (ATP binding cassette subfamily A member 1): ISO PMID:12507911
- TF (transferrin): IEP PMID:22328173
- PTPRU (protein tyrosine phosphatase receptor type U): ISO PMID:17457373
- CFH (complement factor H): ISO PMID:12911541
- C3 (complement C3): EXP from CTD PMID:25954969; ISO PMID:10729746
- A2M (alpha-2-macroglobulin): ISO PMID:9453001
- NQO1 (NAD(P)H quinone dehydrogenase 1): treatment, ISO PMID:28711658
- SHH (sonic hedgehog signaling molecule): IEP PMID:24744439
- CDKN1B (cyclin dependent kinase inhibitor 1B): treatment, ISO PMID:24583340
- CD40 (CD40 molecule): treatment, ISO PMID:23223173
- MMP9 (matrix metallopeptidase 9): ISO PMID:8613533
- PTGER3 (prostaglandin E receptor 3): ISO PMID:14636300
- MAP3K5 (mitogen-activated protein kinase kinase kinase 5): ISO PMID:18178252
- APOA1 (apolipoprotein A1): EXP from CTD PMID:7900854
- LRPAP1 (LDL receptor related protein associated protein 1): ISO PMID:7723231; ISO PMID:7778686
- ALB (albumin): EXP from CTD PMID:11938814
- C7 (complement C7): ISO PMID:6241952
- CFB (complement factor B): susceptibility, IAGP PMID:3272818
- LRP2 (LDL receptor related protein 2): ISO PMID:10919857
- CD40LG (CD40 ligand): treatment, ISO PMID:17911451; ISO PMID:7564113
- IL1B (interleukin 1 beta): ISO PMID:20588061
- HLA-DQA1 (major histocompatibility complex, class II, DQ alpha 1): EXP from CTD PMID:11436868; IAGP PMID:21323541
- SPARC (secreted protein acidic and cysteine rich): ISO PMID:8943481
- NPHS2 (NPHS2 stomatin family member, podocin): ISO PMID:15882266
